Set: ppp1ca
Organism: Homo sapiens
Source: Harmonizome dataset GeneRIF Biological Term Annotations
Set type: biological term
Association: gene-biological term associations from literature-supported statements describing functions of genes
Measurement: association by literature curation
protein phosphatase 1, catalytic subunit, alpha isozyme. The protein encoded by this gene is one of the three catalytic subunits of protein phosphatase 1 (PP1). PP1 is a serine/threonine specific protein phosphatase known to be involved in the regulation of a variety of cellular processes, such as cell division, glycogen metabolism, muscle contractility, protein synthesis, and HIV-1 viral transcription. Increased PP1 activity has been observed in the end stage of heart failure. Studies in both human and mice suggest that PP1 is an important regulator of cardiac function. Mouse studies also suggest that PP1 functions as a suppressor of learning and memory. Three alternatively spliced transcript variants encoding different isoforms have been found for this gene. [provided by RefSeq, Jul 2008] (NCBI Entrez Gene Database, 5499)

Genes (4):
- PPP1CA (protein phosphatase 1 catalytic subunit alpha)
- SENP1 (SUMO specific peptidase 1)
- TERT (telomerase reverse transcriptase)
- MCM5 (minichromosome maintenance complex component 5)
